# lens fiber cell

Organism: Danio rerio
Source: FishEnrichr library Phenotype GeneRIF
Set type: genes linked to the term through PubMed papers that mention both

Genes (12):
- ptk2ab (protein tyrosine kinase 2ab)
- hsf4 (heat shock transcription factor 4)
- cdh1 (cadherin 1, type 1, E-cadherin (epithelial))
- cdh2 (cadherin 2, type 1, N-cadherin (neuronal))
- cryaa (crystallin, alpha A)
- gdf6a (growth differentiation factor 6a)
- ddx39ab (DExD-box helicase 39Ab)
- dnmt1 (DNA methyltransferase 1)
- uhrf1 (ubiquitin-like with PHD and ring finger domains 1)
- tp53 (tumor protein p53)
- fn1a (fibronectin 1a)
- itga5 (integrin subunit alpha 5)
